Disease: normal pressure hydrocephalus 1
Species: Homo sapiens
Database: Alliance of Genome Resources disease annotations
Description: A normal pressure hydrocephalus that has material basis in heterozygous mutation in the CFAP43 gene on chromosome 10q25.
Identifier: DOID:0070687
Synonyms: HYDNP1
Parent terms: is a autosomal dominant disease; is a normal pressure hydrocephalus
Evidence codes: IAGP association of genotype and phenotype

Associated genes (1):
- CFAP43 (cilia and flagella associated protein 43): implicated, IAGP
